Relations of Homo sapiens RAB40A in curated interaction databases, through Pathway Commons

RAB40A interacts with AMBRA1 (BioGRID) [PMID 33961781]; ANKRD27 (BioGRID) [PMID 25661869]; ARIH2 (BioGRID) [PMID 26186194, 33961781]; CDC73 (BioGRID) [PMID 27462432]; COPS2 (BioGRID) [PMID 33961781]; COPS6 (BioGRID) [PMID 26186194, 33961781]; COPS7B (BioGRID) [PMID 33961781]; CUL5 (IntAct/BioGRID) [PMID 26186194, 28514442, 33961781]; DDA1 (BioGRID) [PMID 33961781]; ELOB (BioGRID) [PMID 33961781]; ELOC (IntAct/BioGRID) [PMID 26186194, 28514442, 33961781]; HSP90AA1 (BioGRID) [PMID 22939624]; HSP90AB1 (IntAct) [PMID 22939624]; ISCA1 (IntAct/BioGRID) [PMID 26186194, 28514442, 33961781]; LYRM7 (BioGRID) [PMID 26186194]; PSME3 (BioGRID) [PMID 26186194]; PSME3IP1 (IntAct/BioGRID) [PMID 26186194, 28514442, 33961781]; RAB40AL (IntAct/BioGRID) [PMID 26186194, 28514442, 33961781]; RHOU (BioGRID) [PMID 26598620].